Organism: Homo sapiens
Source: miEAA, miRBase Seed family mature

microRNAs (1):
- hsa-miR-11401

microRNA set: CACGUCU
